PMC5799234 F1
Homo sapiens, Enrichr library PFOCR Pathways 2023

Study: PMC5799234
Set type: genes read from a pathway figure of a published paper
Resource: https://pfocr.wikipathways.org/

Genes (12):
RASGRF1 MYD88 BCL10 TLR4 CARD9 MALT1 IRF3 TLR2 HRAS RAF1 NLRP3 SYK
